Relations of Homo sapiens PCDHB15 in curated interaction databases, through Pathway Commons

PCDHB15 interacts with ADNP (IntAct/BioGRID) [PMID 26496610]; AP3S1 (IntAct/BioGRID) [PMID 26496610]; ARHGAP39 (IntAct/BioGRID) [PMID 26496610]; BLMH (IntAct/BioGRID) [PMID 26496610]; C5orf24 (IntAct/BioGRID) [PMID 26496610]; CEP192 (IntAct/BioGRID) [PMID 26496610]; CRTC3 (IntAct/BioGRID) [PMID 26496610]; DERL1 (IntAct/BioGRID) [PMID 26496610]; DPY30 (IntAct/BioGRID) [PMID 26496610]; ENY2 (IntAct/BioGRID) [PMID 26496610]; GPATCH4 (IntAct/BioGRID) [PMID 26496610]; HIGD1A (BioGRID) [PMID 26496610]; HLA-A (IntAct/BioGRID) [PMID 26496610]; MRPS25 (IntAct/BioGRID) [PMID 26496610]; NANP (IntAct/BioGRID) [PMID 26496610]; NAP1L1 (IntAct/BioGRID) [PMID 26496610]; NRDC (IntAct/BioGRID) [PMID 26496610]; PLXNA3 (IntAct/BioGRID) [PMID 26496610]; PRDX5 (IntAct/BioGRID) [PMID 26496610]; RNF123 (IntAct/BioGRID) [PMID 26496610]; SLC25A19 (IntAct/BioGRID) [PMID 26496610]; SOAT1 (IntAct/BioGRID) [PMID 26496610]; SSR3 (IntAct/BioGRID) [PMID 26496610]; TBCK (IntAct/BioGRID) [PMID 26496610]; TOMM22 (IntAct/BioGRID) [PMID 26496610].